# invasive growth: increased (part 2 of 4)

Organism: Saccharomyces cerevisiae S288C
Source: Saccharomyces Genome Database phenotype annotations

Penetration of cells into a solid substrate during filamentous growth.

Genes whose perturbation gives this phenotype, continued:
- FSF1: overexpression, homozygous diploid, systematic mutation set, nitrogen-sufficient medium, agar invasion score: 0.99; enhanced pseudohyphal growth, based on elevated invasiveness PMID:23410832
- FUN12: overexpression, homozygous diploid, systematic mutation set, nitrogen-sufficient medium, agar invasion score: 0.96; enhanced pseudohyphal growth, based on elevated invasiveness PMID:23410832
- FUR4: overexpression, homozygous diploid, systematic mutation set, nitrogen-sufficient medium, agar invasion score: 0.95; enhanced pseudohyphal growth, based on elevated invasiveness PMID:23410832
- GAL4: overexpression, homozygous diploid, systematic mutation set, nitrogen-sufficient medium, agar invasion score: 0.98; enhanced pseudohyphal growth, based on elevated invasiveness PMID:23410832
- GAL80: overexpression, homozygous diploid, systematic mutation set, nitrogen-sufficient medium, agar invasion score: 0.98; enhanced pseudohyphal growth, based on elevated invasiveness PMID:23410832
- GAT2: overexpression, homozygous diploid, systematic mutation set, nitrogen-sufficient medium, agar invasion score: 0.99; enhanced pseudohyphal growth, based on elevated invasiveness PMID:23410832
- GAT3: overexpression, homozygous diploid, systematic mutation set, nitrogen-sufficient medium, agar invasion score: 0.99; enhanced pseudohyphal growth, based on elevated invasiveness PMID:23410832
- GAT4: overexpression, homozygous diploid, systematic mutation set, nitrogen-sufficient medium, agar invasion score: 0.99; enhanced pseudohyphal growth, based on elevated invasiveness PMID:23410832
- GCD11 (translation initiation factor eIF2 subunit gamma): overexpression, homozygous diploid, systematic mutation set, nitrogen-sufficient medium, agar invasion score: 0.97; enhanced pseudohyphal growth, based on elevated invasiveness PMID:23410832
- GCN5: overexpression, homozygous diploid, systematic mutation set, nitrogen-sufficient medium, agar invasion score: 0.97; enhanced pseudohyphal growth, based on elevated invasiveness PMID:23410832
- GEP3: overexpression, homozygous diploid, systematic mutation set, nitrogen-sufficient medium, agar invasion score: 0.96; enhanced pseudohyphal growth, based on elevated invasiveness PMID:23410832
- GEP7: overexpression, homozygous diploid, systematic mutation set, nitrogen-sufficient medium, agar invasion score: 0.94; enhanced pseudohyphal growth, based on elevated invasiveness PMID:23410832
- GGA2: overexpression, homozygous diploid, systematic mutation set, nitrogen-sufficient medium, agar invasion score: 0.98; enhanced pseudohyphal growth, based on elevated invasiveness PMID:23410832
- GIS2 (mRNA-binding translational activator GIS2): overexpression, homozygous diploid, systematic mutation set, nitrogen-sufficient medium, agar invasion score: 0.98; enhanced pseudohyphal growth, based on elevated invasiveness PMID:23410832
- GLN3: overexpression, homozygous diploid, systematic mutation set, nitrogen-sufficient medium, agar invasion score: 0.99; enhanced pseudohyphal growth, based on elevated invasiveness PMID:23410832
- GLN4: overexpression, homozygous diploid, systematic mutation set, nitrogen-sufficient medium, agar invasion score: 0.97; enhanced pseudohyphal growth, based on elevated invasiveness PMID:23410832
- GLO1: overexpression, homozygous diploid, systematic mutation set, nitrogen-sufficient medium, agar invasion score: 0.94; enhanced pseudohyphal growth, based on elevated invasiveness PMID:23410832
- GPB1: null, classical genetics PMID:12150916
- GPB2: null, classical genetics PMID:12150916
- GPI1: null, classical genetics, null mutant displays hyperactive Ras Signaling and invasive growth PMID:15163411
- GRE2: null, classical genetics PMID:16999827
- GRE3: overexpression, homozygous diploid, systematic mutation set, nitrogen-sufficient medium, agar invasion score: 0.96; enhanced pseudohyphal growth, based on elevated invasiveness PMID:23410832
- GRH1: overexpression, homozygous diploid, systematic mutation set, nitrogen-sufficient medium, agar invasion score: 0.97; enhanced pseudohyphal growth, based on elevated invasiveness PMID:23410832
- GRR1: null, classical genetics, hyperinvasive with elevated cell elongation PMID:10581264; null, homozygous diploid, hyperinvasive; further enhanced relative to the haploid null PMID:10581264
- GSH1 (glutamate--cysteine ligase): overexpression, homozygous diploid, systematic mutation set, nitrogen-sufficient medium, agar invasion score: 0.98; enhanced pseudohyphal growth, based on elevated invasiveness PMID:23410832
- GSY2: overexpression, homozygous diploid, systematic mutation set, nitrogen-sufficient medium, agar invasion score: 0.97; enhanced pseudohyphal growth, based on elevated invasiveness PMID:23410832
- GTS1: overexpression, homozygous diploid, systematic mutation set, nitrogen-sufficient medium, agar invasion score: 0.99; enhanced pseudohyphal growth, based on elevated invasiveness PMID:23410832
- GYP1: overexpression, homozygous diploid, systematic mutation set, nitrogen-sufficient medium, agar invasion score: 0.96; enhanced pseudohyphal growth, based on elevated invasiveness PMID:23410832
- GYP8 (GTPase-activating protein GYP8): overexpression, homozygous diploid, systematic mutation set, nitrogen-sufficient medium, agar invasion score: 0.99; enhanced pseudohyphal growth, based on elevated invasiveness PMID:23410832
- GZF3: overexpression, homozygous diploid, systematic mutation set, nitrogen-sufficient medium, agar invasion score: 0.98; enhanced pseudohyphal growth, based on elevated invasiveness PMID:23410832
- HAA1: overexpression, homozygous diploid, systematic mutation set, nitrogen-sufficient medium, agar invasion score: 0.96; enhanced pseudohyphal growth, based on elevated invasiveness PMID:23410832
- HAL9: overexpression, homozygous diploid, systematic mutation set, nitrogen-sufficient medium, agar invasion score: 0.99; enhanced pseudohyphal growth, based on elevated invasiveness PMID:23410832
- HDA2: overexpression, homozygous diploid, systematic mutation set, nitrogen-sufficient medium, agar invasion score: 0.95; enhanced pseudohyphal growth, based on elevated invasiveness PMID:23410832
- HEL2: overexpression, homozygous diploid, systematic mutation set, nitrogen-sufficient medium, agar invasion score: 0.97; enhanced pseudohyphal growth, based on elevated invasiveness PMID:23410832
- HEM14: overexpression, homozygous diploid, systematic mutation set, nitrogen-sufficient medium, agar invasion score: 0.97; enhanced pseudohyphal growth, based on elevated invasiveness PMID:23410832
- HER1: overexpression, homozygous diploid, systematic mutation set, nitrogen-sufficient medium, agar invasion score: 0.99; enhanced pseudohyphal growth, based on elevated invasiveness PMID:23410832
- HES1: overexpression, homozygous diploid, systematic mutation set, nitrogen-sufficient medium, agar invasion score: 0.96; enhanced pseudohyphal growth, based on elevated invasiveness PMID:23410832
- HFL1: overexpression, homozygous diploid, systematic mutation set, nitrogen-sufficient medium, agar invasion score: 0.95; enhanced pseudohyphal growth, based on elevated invasiveness PMID:23410832
- HIR2: overexpression, homozygous diploid, systematic mutation set, nitrogen-sufficient medium, agar invasion score: 0.94; enhanced pseudohyphal growth, based on elevated invasiveness PMID:23410832
- HMS1: overexpression, homozygous diploid, systematic mutation set, nitrogen-sufficient medium, agar invasion score: 0.99; enhanced pseudohyphal growth, based on elevated invasiveness PMID:23410832
- HMS2: overexpression, homozygous diploid, systematic mutation set, nitrogen-sufficient medium, agar invasion score: 0.99; enhanced pseudohyphal growth, based on elevated invasiveness PMID:23410832
- HOB2: overexpression, homozygous diploid, systematic mutation set, nitrogen-sufficient medium, agar invasion score: 0.94; enhanced pseudohyphal growth, based on elevated invasiveness PMID:23410832
- HOF1 (formin-binding protein HOF1): overexpression, homozygous diploid, systematic mutation set, nitrogen-sufficient medium, agar invasion score: 0.99; enhanced pseudohyphal growth, based on elevated invasiveness PMID:23410832
- HOT13: overexpression, homozygous diploid, systematic mutation set, nitrogen-sufficient medium, agar invasion score: 0.97; enhanced pseudohyphal growth, based on elevated invasiveness PMID:23410832
- HRD1: overexpression, homozygous diploid, systematic mutation set, nitrogen-sufficient medium, agar invasion score: 0.99; enhanced pseudohyphal growth, based on elevated invasiveness PMID:23410832
- HSF1 (stress-responsive transcription factor HSF1): overexpression, homozygous diploid, systematic mutation set, nitrogen-sufficient medium, agar invasion score: 0.98; enhanced pseudohyphal growth, based on elevated invasiveness PMID:23410832
- HSL1: null, classical genetics PMID:8395007
- HSL7: null, classical genetics, greatly enhanced agar penetration PMID:10411908
- HSP60: overexpression, homozygous diploid, systematic mutation set, nitrogen-sufficient medium, agar invasion score: 0.95; enhanced pseudohyphal growth, based on elevated invasiveness PMID:23410832
- HSU1: overexpression, homozygous diploid, systematic mutation set, nitrogen-sufficient medium, agar invasion score: 0.98; enhanced pseudohyphal growth, based on elevated invasiveness PMID:23410832
- HXT14: overexpression, homozygous diploid, systematic mutation set, nitrogen-sufficient medium, agar invasion score: 0.95; enhanced pseudohyphal growth, based on elevated invasiveness PMID:23410832
- ILS1: overexpression, homozygous diploid, systematic mutation set, nitrogen-sufficient medium, agar invasion score: 0.99; enhanced pseudohyphal growth, based on elevated invasiveness PMID:23410832
- IME2: overexpression, homozygous diploid, systematic mutation set, nitrogen-sufficient medium, agar invasion score: 0.99; enhanced pseudohyphal growth, based on elevated invasiveness PMID:23410832
- INP53: overexpression, homozygous diploid, systematic mutation set, nitrogen-sufficient medium, agar invasion score: 0.95; enhanced pseudohyphal growth, based on elevated invasiveness PMID:23410832
- IOC3: overexpression, homozygous diploid, systematic mutation set, nitrogen-sufficient medium, agar invasion score: 0.98; enhanced pseudohyphal growth, based on elevated invasiveness PMID:23410832
- IPI1: overexpression, homozygous diploid, systematic mutation set, nitrogen-sufficient medium, agar invasion score: 0.95; enhanced pseudohyphal growth, based on elevated invasiveness PMID:23410832
- IPI3 (chromatin-binding/pre-rRNA-processing protein IPI3): overexpression, homozygous diploid, systematic mutation set, nitrogen-sufficient medium, agar invasion score: 0.99; enhanced pseudohyphal growth, based on elevated invasiveness PMID:23410832
- IPK1: null, classical genetics, hyper-invasive growth relative to wt PMID:29939992
- IQG1: overexpression, homozygous diploid, systematic mutation set, nitrogen-sufficient medium, agar invasion score: 0.96; enhanced pseudohyphal growth, based on elevated invasiveness PMID:23410832
- IRA1: reduction of function, classical genetics PMID:16793550
- IRE1: overexpression, homozygous diploid, systematic mutation set, nitrogen-sufficient medium, agar invasion score: 0.99; enhanced pseudohyphal growth, based on elevated invasiveness PMID:23410832
- ISM1: overexpression, homozygous diploid, systematic mutation set, nitrogen-sufficient medium, agar invasion score: 0.96; enhanced pseudohyphal growth, based on elevated invasiveness PMID:23410832
- IST2: overexpression, homozygous diploid, systematic mutation set, nitrogen-sufficient medium, agar invasion score: 0.99; enhanced pseudohyphal growth, based on elevated invasiveness PMID:23410832
- ISW2: null, classical genetics, YPD, MAT alpha background PMID:17639399
- ITC1: null, classical genetics, YPD or minimal medium, MAT alpha background PMID:17639399
- KAP120: overexpression, homozygous diploid, systematic mutation set, nitrogen-sufficient medium, agar invasion score: 0.99; enhanced pseudohyphal growth, based on elevated invasiveness PMID:23410832
- KAP123: overexpression, homozygous diploid, systematic mutation set, nitrogen-sufficient medium, agar invasion score: 0.99; enhanced pseudohyphal growth, based on elevated invasiveness PMID:23410832
- KAR1: overexpression, homozygous diploid, systematic mutation set, nitrogen-sufficient medium, agar invasion score: 0.99; enhanced pseudohyphal growth, based on elevated invasiveness PMID:23410832
- KAR2: overexpression, classical genetics, galactose (2%), hyper-invasive growth identified using the plate-washing assay PMID:33335117
- KAR3: overexpression, homozygous diploid, systematic mutation set, nitrogen-sufficient medium, agar invasion score: 0.99; enhanced pseudohyphal growth, based on elevated invasiveness PMID:23410832
- KAR9: overexpression, homozygous diploid, systematic mutation set, nitrogen-sufficient medium, agar invasion score: 0.99; enhanced pseudohyphal growth, based on elevated invasiveness PMID:23410832
- KDX1 (putative protein kinase KDX1): overexpression, homozygous diploid, systematic mutation set, nitrogen-sufficient medium, agar invasion score: 0.99; enhanced pseudohyphal growth, based on elevated invasiveness PMID:23410832
- KEX2: overexpression, homozygous diploid, systematic mutation set, nitrogen-sufficient medium, agar invasion score: 0.99; enhanced pseudohyphal growth, based on elevated invasiveness PMID:23410832
- KIP1: overexpression, homozygous diploid, systematic mutation set, nitrogen-sufficient medium, agar invasion score: 0.95; enhanced pseudohyphal growth, based on elevated invasiveness PMID:23410832
- LAF1: overexpression, homozygous diploid, systematic mutation set, nitrogen-sufficient medium, agar invasion score: 0.95; enhanced pseudohyphal growth, based on elevated invasiveness PMID:23410832
- LAM6: overexpression, homozygous diploid, systematic mutation set, nitrogen-sufficient medium, agar invasion score: 0.99; enhanced pseudohyphal growth, based on elevated invasiveness PMID:23410832
- LAS17: overexpression, homozygous diploid, systematic mutation set, nitrogen-sufficient medium, agar invasion score: 0.99; enhanced pseudohyphal growth, based on elevated invasiveness PMID:23410832
- LCB3 (sphinganine kinase LCB3): overexpression, homozygous diploid, systematic mutation set, nitrogen-sufficient medium, agar invasion score: 0.96; enhanced pseudohyphal growth, based on elevated invasiveness PMID:23410832
- LDM1: overexpression, homozygous diploid, systematic mutation set, nitrogen-sufficient medium, agar invasion score: 0.99; enhanced pseudohyphal growth, based on elevated invasiveness PMID:23410832
- LEC1: overexpression, homozygous diploid, systematic mutation set, nitrogen-sufficient medium, agar invasion score: 0.99; enhanced pseudohyphal growth, based on elevated invasiveness PMID:23410832
- LEE1: overexpression, homozygous diploid, systematic mutation set, nitrogen-sufficient medium, agar invasion score: 0.94; enhanced pseudohyphal growth, based on elevated invasiveness PMID:23410832
- LEU3: overexpression, homozygous diploid, systematic mutation set, nitrogen-sufficient medium, agar invasion score: 0.94; enhanced pseudohyphal growth, based on elevated invasiveness PMID:23410832
- LEU5: overexpression, homozygous diploid, systematic mutation set, nitrogen-sufficient medium, agar invasion score: 0.94; enhanced pseudohyphal growth, based on elevated invasiveness PMID:23410832
- LGE1: overexpression, homozygous diploid, systematic mutation set, nitrogen-sufficient medium, agar invasion score: 0.99; enhanced pseudohyphal growth, based on elevated invasiveness PMID:23410832
- LHP1: overexpression, homozygous diploid, systematic mutation set, nitrogen-sufficient medium, agar invasion score: 0.94; enhanced pseudohyphal growth, based on elevated invasiveness PMID:23410832
- LRG1: null, classical genetics PMID:16240460
- LSG1: overexpression, homozygous diploid, systematic mutation set, nitrogen-sufficient medium, agar invasion score: 0.96; enhanced pseudohyphal growth, based on elevated invasiveness PMID:23410832
- LSM6: overexpression, homozygous diploid, systematic mutation set, nitrogen-sufficient medium, agar invasion score: 0.99; enhanced pseudohyphal growth, based on elevated invasiveness PMID:23410832
- LTE1: overexpression, homozygous diploid, systematic mutation set, nitrogen-sufficient medium, agar invasion score: 0.94; enhanced pseudohyphal growth, based on elevated invasiveness PMID:23410832
- LTV1: overexpression, homozygous diploid, systematic mutation set, nitrogen-sufficient medium, agar invasion score: 0.96; enhanced pseudohyphal growth, based on elevated invasiveness PMID:23410832
- LYS12: overexpression, homozygous diploid, systematic mutation set, nitrogen-sufficient medium, agar invasion score: 0.99; enhanced pseudohyphal growth, based on elevated invasiveness PMID:23410832
- LYS14: overexpression, homozygous diploid, systematic mutation set, nitrogen-sufficient medium, agar invasion score: 0.95; enhanced pseudohyphal growth, based on elevated invasiveness PMID:23410832
- LYS20: overexpression, homozygous diploid, systematic mutation set, nitrogen-sufficient medium, agar invasion score: 0.96; enhanced pseudohyphal growth, based on elevated invasiveness PMID:23410832
- LYS5: overexpression, homozygous diploid, systematic mutation set, nitrogen-sufficient medium, agar invasion score: 0.98; enhanced pseudohyphal growth, based on elevated invasiveness PMID:23410832
- MAS2: overexpression, homozygous diploid, systematic mutation set, nitrogen-sufficient medium, agar invasion score: 0.97; enhanced pseudohyphal growth, based on elevated invasiveness PMID:23410832
- MCA1: overexpression, homozygous diploid, systematic mutation set, nitrogen-sufficient medium, agar invasion score: 0.98; enhanced pseudohyphal growth, based on elevated invasiveness PMID:23410832
- MCM2: overexpression, homozygous diploid, systematic mutation set, nitrogen-sufficient medium, agar invasion score: 0.99; enhanced pseudohyphal growth, based on elevated invasiveness PMID:23410832
- MDL2: overexpression, homozygous diploid, systematic mutation set, nitrogen-sufficient medium, agar invasion score: 0.98; enhanced pseudohyphal growth, based on elevated invasiveness PMID:23410832
- MDR1 (GTPase-activating protein MDR1): overexpression, homozygous diploid, systematic mutation set, nitrogen-sufficient medium, agar invasion score: 0.99; enhanced pseudohyphal growth, based on elevated invasiveness PMID:23410832
- MET1: overexpression, homozygous diploid, systematic mutation set, nitrogen-sufficient medium, agar invasion score: 0.97; enhanced pseudohyphal growth, based on elevated invasiveness PMID:23410832
- MET7: overexpression, homozygous diploid, systematic mutation set, nitrogen-sufficient medium, agar invasion score: 0.94; enhanced pseudohyphal growth, based on elevated invasiveness PMID:23410832
- MGA1: overexpression, classical genetics PMID:23223039; overexpression, homozygous diploid, systematic mutation set, nitrogen-sufficient medium, agar invasion score: 0.99; enhanced pseudohyphal growth, based on elevated invasiveness PMID:23410832
- MGR1: overexpression, homozygous diploid, systematic mutation set, nitrogen-sufficient medium, agar invasion score: 0.98; enhanced pseudohyphal growth, based on elevated invasiveness PMID:23410832
- MGR3: overexpression, homozygous diploid, systematic mutation set, nitrogen-sufficient medium, agar invasion score: 0.96; enhanced pseudohyphal growth, based on elevated invasiveness PMID:23410832
- MHP1 (Mhp1p): overexpression, homozygous diploid, systematic mutation set, nitrogen-sufficient medium, agar invasion score: 0.97; enhanced pseudohyphal growth, based on elevated invasiveness PMID:23410832
- MIC12 (Mic12p): overexpression, homozygous diploid, systematic mutation set, nitrogen-sufficient medium, agar invasion score: 0.99; enhanced pseudohyphal growth, based on elevated invasiveness PMID:23410832
- MIC26: overexpression, homozygous diploid, systematic mutation set, nitrogen-sufficient medium, agar invasion score: 0.98; enhanced pseudohyphal growth, based on elevated invasiveness PMID:23410832
- MIC60: overexpression, homozygous diploid, systematic mutation set, nitrogen-sufficient medium, agar invasion score: 0.98; enhanced pseudohyphal growth, based on elevated invasiveness PMID:23410832
- MIG1: overexpression, homozygous diploid, systematic mutation set, nitrogen-sufficient medium, agar invasion score: 0.99; enhanced pseudohyphal growth, based on elevated invasiveness PMID:23410832
- MIG2 (Mig2p): overexpression, homozygous diploid, systematic mutation set, nitrogen-sufficient medium, agar invasion score: 0.99; enhanced pseudohyphal growth, based on elevated invasiveness PMID:23410832
- MIG3: overexpression, homozygous diploid, systematic mutation set, nitrogen-sufficient medium, agar invasion score: 0.95; enhanced pseudohyphal growth, based on elevated invasiveness PMID:23410832
- MKS1: overexpression, homozygous diploid, systematic mutation set, nitrogen-sufficient medium, agar invasion score: 0.99; enhanced pseudohyphal growth, based on elevated invasiveness PMID:23410832
- MMM1: overexpression, homozygous diploid, systematic mutation set, nitrogen-sufficient medium, agar invasion score: 0.95; enhanced pseudohyphal growth, based on elevated invasiveness PMID:23410832
- MNL2: overexpression, homozygous diploid, systematic mutation set, nitrogen-sufficient medium, agar invasion score: 0.96; enhanced pseudohyphal growth, based on elevated invasiveness PMID:23410832
- MNT4: overexpression, homozygous diploid, systematic mutation set, nitrogen-sufficient medium, agar invasion score: 0.99; enhanced pseudohyphal growth, based on elevated invasiveness PMID:23410832
- MOT3: overexpression, homozygous diploid, systematic mutation set, nitrogen-sufficient medium, agar invasion score: 0.99; enhanced pseudohyphal growth, based on elevated invasiveness PMID:23410832
- MPC2: overexpression, homozygous diploid, systematic mutation set, nitrogen-sufficient medium, agar invasion score: 0.95; enhanced pseudohyphal growth, based on elevated invasiveness PMID:23410832
- MPC3: overexpression, homozygous diploid, systematic mutation set, nitrogen-sufficient medium, agar invasion score: 0.96; enhanced pseudohyphal growth, based on elevated invasiveness PMID:23410832
- MPS1: overexpression, homozygous diploid, systematic mutation set, nitrogen-sufficient medium, agar invasion score: 0.97; enhanced pseudohyphal growth, based on elevated invasiveness PMID:23410832
- MPS2: overexpression, homozygous diploid, systematic mutation set, nitrogen-sufficient medium, agar invasion score: 0.97; enhanced pseudohyphal growth, based on elevated invasiveness PMID:23410832
- MRH4: overexpression, homozygous diploid, systematic mutation set, nitrogen-sufficient medium, agar invasion score: 0.96; enhanced pseudohyphal growth, based on elevated invasiveness PMID:23410832
- MRL1: overexpression, homozygous diploid, systematic mutation set, nitrogen-sufficient medium, agar invasion score: 0.95; enhanced pseudohyphal growth, based on elevated invasiveness PMID:23410832
- MRPL24: overexpression, homozygous diploid, systematic mutation set, nitrogen-sufficient medium, agar invasion score: 0.95; enhanced pseudohyphal growth, based on elevated invasiveness PMID:23410832
- MRS2: overexpression, homozygous diploid, systematic mutation set, nitrogen-sufficient medium, agar invasion score: 0.94; enhanced pseudohyphal growth, based on elevated invasiveness PMID:23410832
- MRS6: overexpression, homozygous diploid, systematic mutation set, nitrogen-sufficient medium, agar invasion score: 0.98; enhanced pseudohyphal growth, based on elevated invasiveness PMID:23410832; overexpression, classical genetics, galactose (2%), hyper-invasive growth identified using the plate-washing assay PMID:33335117
- MRX10: overexpression, homozygous diploid, systematic mutation set, nitrogen-sufficient medium, agar invasion score: 0.96; enhanced pseudohyphal growth, based on elevated invasiveness PMID:23410832
- MRX20: overexpression, homozygous diploid, systematic mutation set, nitrogen-sufficient medium, agar invasion score: 0.98; enhanced pseudohyphal growth, based on elevated invasiveness PMID:23410832
- MRX4: overexpression, homozygous diploid, systematic mutation set, nitrogen-sufficient medium, agar invasion score: 0.97; enhanced pseudohyphal growth, based on elevated invasiveness PMID:23410832
- MSA1 (Msa1p): overexpression, homozygous diploid, systematic mutation set, nitrogen-sufficient medium, agar invasion score: 0.94; enhanced pseudohyphal growth, based on elevated invasiveness PMID:23410832
- MSA2: overexpression, homozygous diploid, systematic mutation set, nitrogen-sufficient medium, agar invasion score: 0.94; enhanced pseudohyphal growth, based on elevated invasiveness PMID:23410832
- MSB1: overexpression, homozygous diploid, systematic mutation set, nitrogen-sufficient medium, agar invasion score: 0.97; enhanced pseudohyphal growth, based on elevated invasiveness PMID:23410832
- MSG5: overexpression, homozygous diploid, systematic mutation set, nitrogen-sufficient medium, agar invasion score: 0.99; enhanced pseudohyphal growth, based on elevated invasiveness PMID:23410832
- MSN1: overexpression, homozygous diploid, systematic mutation set, nitrogen-sufficient medium, agar invasion score: 0.94; enhanced pseudohyphal growth, based on elevated invasiveness PMID:23410832
- MSP1: overexpression, homozygous diploid, systematic mutation set, nitrogen-sufficient medium, agar invasion score: 0.95; enhanced pseudohyphal growth, based on elevated invasiveness PMID:23410832
- MSS11: overexpression, classical genetics, able to restore invasive capability to S288C, which is unable to because of a naturally occurring po PMID:22384390; overexpression, classical genetics PMID:22384390
- MTC3: overexpression, homozygous diploid, systematic mutation set, nitrogen-sufficient medium, agar invasion score: 0.95; enhanced pseudohyphal growth, based on elevated invasiveness PMID:23410832
- MTE1 (Mte1p): overexpression, homozygous diploid, systematic mutation set, nitrogen-sufficient medium, agar invasion score: 0.97; enhanced pseudohyphal growth, based on elevated invasiveness PMID:23410832
- MYO3: overexpression, homozygous diploid, systematic mutation set, nitrogen-sufficient medium, agar invasion score: 0.99; enhanced pseudohyphal growth, based on elevated invasiveness PMID:23410832
- NAB2: overexpression, homozygous diploid, systematic mutation set, nitrogen-sufficient medium, agar invasion score: 0.95; enhanced pseudohyphal growth, based on elevated invasiveness PMID:23410832
- NBP2: overexpression, homozygous diploid, systematic mutation set, nitrogen-sufficient medium, agar invasion score: 0.95; enhanced pseudohyphal growth, based on elevated invasiveness PMID:23410832
- NCE102: overexpression, classical genetics PMID:26448198
- NDJ1: overexpression, homozygous diploid, systematic mutation set, nitrogen-sufficient medium, agar invasion score: 0.95; enhanced pseudohyphal growth, based on elevated invasiveness PMID:23410832
- NFG1: null, classical genetics, YPD (10% glucose), 1.9-fold increase in invasive growth on YPD containing 10% and 16% glucose but only slightly more in PMID:32665277; null, classical genetics, YPD (2% glucose) | sorbitol (8%), 5.7-fold increase in invasive growth on high osmolarity medium (YPD with 2% glucose and 8% sorbitol) PMID:32665277
- NIP1: overexpression, homozygous diploid, systematic mutation set, nitrogen-sufficient medium, agar invasion score: 0.99; enhanced pseudohyphal growth, based on elevated invasiveness PMID:23410832
- NMA1: overexpression, homozygous diploid, systematic mutation set, nitrogen-sufficient medium, agar invasion score: 0.95; enhanced pseudohyphal growth, based on elevated invasiveness PMID:23410832
- NOP1: overexpression, homozygous diploid, systematic mutation set, nitrogen-sufficient medium, agar invasion score: 0.96; enhanced pseudohyphal growth, based on elevated invasiveness PMID:23410832
- NOP13: overexpression, homozygous diploid, systematic mutation set, nitrogen-sufficient medium, agar invasion score: 0.97; enhanced pseudohyphal growth, based on elevated invasiveness PMID:23410832
- NPR1: overexpression, homozygous diploid, systematic mutation set, nitrogen-sufficient medium, agar invasion score: 0.99; enhanced pseudohyphal growth, based on elevated invasiveness PMID:23410832
- NQM1: overexpression, homozygous diploid, systematic mutation set, nitrogen-sufficient medium, agar invasion score: 0.95; enhanced pseudohyphal growth, based on elevated invasiveness PMID:23410832
- NRD1: overexpression, homozygous diploid, systematic mutation set, nitrogen-sufficient medium, agar invasion score: 0.99; enhanced pseudohyphal growth, based on elevated invasiveness PMID:23410832
- NSR1: overexpression, homozygous diploid, systematic mutation set, nitrogen-sufficient medium, agar invasion score: 0.99; enhanced pseudohyphal growth, based on elevated invasiveness PMID:23410832
- NUP1: overexpression, homozygous diploid, systematic mutation set, nitrogen-sufficient medium, agar invasion score: 0.99; enhanced pseudohyphal growth, based on elevated invasiveness PMID:23410832
- NUP157 (Nup157p): overexpression, homozygous diploid, systematic mutation set, nitrogen-sufficient medium, agar invasion score: 0.99; enhanced pseudohyphal growth, based on elevated invasiveness PMID:23410832
